GO term: generation of catalytic spliceosome for second transesterification step
Species: Macaca mulatta
Database: Gene Ontology annotations
Description: Conformational rearrangement of the spliceosomal complex containing the RNA products from the 1st step of splicing to form the catalytic site for the second step of splicing.
Identifier: GO:0000350
Synonyms: formation of catalytic spliceosome for second transesterification step
Parent terms: is a protein-RNA complex assembly; part of spliceosomal conformational changes to generate catalytic conformation
Aspect: biological process
Evidence codes: IBA biological aspect of ancestor; IEA electronic annotation

Genes annotated directly (1):
- ISY1 (ISY1 spliceosome associated protein): involved in, IEA; IBA
